body muscle cell
Caenorhabditis elegans, Alliance of Genome Resources curated wild-type expression

Any muscle cell that is not pharyngeal.

Identifier: WBbt:0007810
Parent terms: is a muscle cell
Child terms with annotated genes: smooth muscle (468); intestinal muscle (208); diagonal muscle (32); vulval muscle (704); body wall muscle cell (30); gubernacular muscle (18); longitudinal male muscle (11); oblique male muscle (18); spicule muscle (26)
Further genes annotated only to more specific terms: 1032

Genes expressed here (1):
- ins-3 (putative insulin-like peptide beta-type 3): (Nematoda Life Stage, in situ reporter) PMID:23539137
